Organism: Rattus norvegicus
Source: Gene Ontology annotations
Aspect: biological process
Evidence codes: IBA biological aspect of ancestor; IDA direct assay; IEP expression pattern; IMP mutant phenotype; ISO sequence orthology; ISS sequence or structural similarity

Genes annotated directly (14):
- Aldh2 (aldehyde dehydrogenase 2 family member): involved in, IMP PMID:11535626
- Crhbp (corticotropin releasing hormone binding protein): involved in, ISS; ISO
- Crhr1 (corticotropin releasing hormone receptor 1): acts upstream of or within, ISO | involved in, ISO
- Dbh (dopamine beta-hydroxylase): acts upstream of or within, ISO | involved in, IBA
- Fgf2 (fibroblast growth factor 2): involved in, IMP PMID:28821667
- Gal (galanin and GMAP prepropeptide): involved in, IMP PMID:25241055
- Hcrt (hypocretin neuropeptide precursor): involved in, IMP PMID:25241055
- Hdac2 (histone deacetylase 2): involved in, IEP PMID:23485013
- Htr3a (5-hydroxytryptamine receptor 3A): involved in, IEP PMID:25722691
- Ncam1 (neural cell adhesion molecule 1): involved in, IEP PMID:16207289
- Oprl1 (opioid related nociceptin receptor 1): involved in, IMP PMID:27562376
- Oprm1 (opioid receptor, mu 1): involved in, ISO
- Penk (proenkephalin): involved in, IMP PMID:25241055
- Pnoc (prepronociceptin): involved in, IDA PMID:21223310

Genes annotated directly: acts upstream of or within, ISO (6):
Adh1c, Chrna7, Drd2, Eps8, Unc79, Usp46

GO term: behavioral response to ethanol
Any process that results in a change in the behavior of an organism as a result of an ethanol stimulus.
Identifier: GO:0048149
Synonyms: behavioural response to ethanol
Parent terms: is a adult behavior; part of response to ethanol
